# EIF2S3

Organism: Homo sapiens
Source: miEAA, miRTarBase mature

microRNAs (85):
hsa-miR-1273h-3p, hsa-miR-1294, hsa-miR-132-3p, hsa-miR-144-3p, hsa-miR-16-1-3p, hsa-miR-1827, hsa-miR-187-5p, hsa-miR-196a-5p, hsa-miR-212-3p, hsa-miR-218-5p, hsa-miR-221-3p, hsa-miR-222-3p, hsa-miR-24-3p, hsa-miR-2467-3p, hsa-miR-30c-5p, hsa-miR-3120-3p, hsa-miR-323b-5p, hsa-miR-328-5p, hsa-miR-331-3p, hsa-miR-3613-3p, hsa-miR-3678-3p, hsa-miR-3688-5p, hsa-miR-3689a-5p, hsa-miR-3689b-5p, hsa-miR-3689e,
hsa-miR-3689f, hsa-miR-371b-5p, hsa-miR-373-5p, hsa-miR-374a-5p, hsa-miR-377-5p, hsa-miR-383-3p, hsa-miR-3929, hsa-miR-410-5p, hsa-miR-4257, hsa-miR-4276, hsa-miR-4284, hsa-miR-4316, hsa-miR-4446-5p, hsa-miR-4470, hsa-miR-4474-3p, hsa-miR-4478, hsa-miR-4649-3p, hsa-miR-4722-5p, hsa-miR-4761-5p, hsa-miR-4777-3p, hsa-miR-485-5p, hsa-miR-486-3p, hsa-miR-494-5p, hsa-miR-5002-5p, hsa-miR-5008-5p,
hsa-miR-511-3p, hsa-miR-5190, hsa-miR-542-3p, hsa-miR-545-3p, hsa-miR-548v, hsa-miR-561-3p, hsa-miR-5696, hsa-miR-579-3p, hsa-miR-6086, hsa-miR-6089, hsa-miR-616-5p, hsa-miR-6508-5p, hsa-miR-664b-3p, hsa-miR-665, hsa-miR-6715b-3p, hsa-miR-6808-5p, hsa-miR-6809-5p, hsa-miR-6815-5p, hsa-miR-6865-5p, hsa-miR-6867-5p, hsa-miR-6884-5p, hsa-miR-6885-5p, hsa-miR-6893-5p, hsa-miR-7-5p, hsa-miR-7108-5p,
hsa-miR-7160-5p, hsa-miR-758-3p, hsa-miR-7977, hsa-miR-8067, hsa-miR-888-5p, hsa-miR-891a-3p, hsa-miR-92a-3p, hsa-miR-940, hsa-miR-944, hsa-miR-98-5p
